# PDE4C

Organism: Homo sapiens
Source: miEAA, miRTarBase mature

microRNAs (103):
hsa-miR-638, hsa-miR-4680-3p, hsa-miR-93-5p, hsa-miR-1266-5p, hsa-miR-20b-5p, hsa-miR-4465, hsa-miR-6787-5p, hsa-miR-3149, hsa-miR-526b-3p, hsa-miR-3622b-5p, hsa-miR-4640-5p, hsa-miR-4735-5p, hsa-miR-1304-3p, hsa-miR-4722-3p, hsa-miR-373-3p, hsa-miR-3116, hsa-miR-1976, hsa-miR-1203, hsa-miR-514b-5p, hsa-miR-302c-3p, hsa-miR-663a, hsa-miR-1180-5p, hsa-miR-6864-3p, hsa-miR-590-3p, hsa-miR-764,
hsa-miR-520g-3p, hsa-miR-4726-5p, hsa-miR-513c-5p, hsa-miR-4452, hsa-miR-6869-5p, hsa-miR-520e-3p, hsa-miR-6793-3p, hsa-miR-6506-5p, hsa-miR-6877-3p, hsa-miR-106b-5p, hsa-miR-520b-3p, hsa-miR-1247-3p, hsa-miR-3664-3p, hsa-miR-7114-3p, hsa-miR-512-3p, hsa-miR-17-5p, hsa-miR-660-3p, hsa-miR-302a-3p, hsa-miR-6872-3p, hsa-miR-4706, hsa-miR-520h, hsa-miR-4284, hsa-miR-4783-5p, hsa-miR-3140-5p, hsa-miR-4433a-5p,
hsa-miR-520a-3p, hsa-miR-1306-5p, hsa-miR-6508-3p, hsa-miR-8055, hsa-miR-5589-5p, hsa-miR-1295b-3p, hsa-miR-5089-5p, hsa-miR-4258, hsa-miR-6890-3p, hsa-miR-6887-3p, hsa-miR-3672, hsa-miR-20a-5p, hsa-miR-125a-3p, hsa-miR-26b-5p, hsa-miR-664a-5p, hsa-miR-4775, hsa-miR-1470, hsa-miR-4731-5p, hsa-miR-520d-3p, hsa-miR-520c-3p, hsa-miR-4279, hsa-miR-1292-3p, hsa-miR-6819-3p, hsa-miR-4518, hsa-miR-6747-3p,
hsa-miR-4749-5p, hsa-miR-26a-5p, hsa-miR-3934-5p, hsa-miR-6804-3p, hsa-miR-542-5p, hsa-miR-4682, hsa-miR-4772-3p, hsa-miR-4320, hsa-miR-661, hsa-miR-551a, hsa-miR-106a-5p, hsa-miR-302b-3p, hsa-miR-1297, hsa-miR-498-5p, hsa-miR-1908-5p, hsa-miR-4750-3p, hsa-miR-302e, hsa-miR-551b-3p, hsa-miR-6727-3p, hsa-miR-4715-3p, hsa-miR-519d-3p, hsa-miR-619-5p, hsa-miR-5697, hsa-miR-302d-3p, hsa-miR-652-5p,
hsa-miR-372-3p, hsa-miR-645, hsa-miR-4794
